Organism: Homo sapiens
Source: DIANA-TarBase v9

Targets supported by HITS-CLIP (63):
ACSL1 ADCY1 AFP APOB ARF6 BCL9L BTG2 CALM3 CCDC50 CDH2 CELF1 CELSR3 CEP170 CHD7 CHTF8 COL4A2 CSF1 DERPC DOCK9 EHMT1 ELL2 ENOSF1 ENSG00000256500 ENSG00000284461 EOMES
EPB41L3 ETV1 FLNB FSCN1 GMCL1 GPATCH2 HARS1 HIC2 HIVEP3 IMMT KDM6A KPNA5 LRP1 MET MRTFB PATJ PDE3B PHF21B RAB3B RABGEF1 RASA2 REXO1 RNF2 ROBO2 RSF1
SMG1 SPTBN1 SRSF2 STIMATE STIMATE-MUSTN1 UGCG URB1 XPO5 YWHAG ZBTB18 ZFHX4 ZNF106 ZNF585A

Targets supported by HITS-CLIP, PAR-CLIP (4):
- EIF4G2 (eukaryotic translation initiation factor 4 gamma 2)
- FAM222B (family with sequence similarity 222 member B)
- NDUFS1 (NADH:ubiquinone oxidoreductase core subunit S1)
- UBR4 (ubiquitin protein ligase E3 component n-recognin 4)

Targets supported by HITS-CLIP, qCLASH (1):
- GAPDH (glyceraldehyde-3-phosphate dehydrogenase)

Targets supported by PAR-CLIP (232):
NUP58, ZNF281, RAB10, TMOD3, CYB5D1, SPR, TBC1D9, CHD4, TMPPE, IP6K1, TSPAN14, GRN, ZNF678, ZNF711, SMARCD1, POLR1F, EVA1C, PHB1, HDAC7, ESYT1, MYBL2, ABCF3, CTBP1, RNF4, TMEM38B,
TSN, GIT1, OTUD7B, TMEM39B, ZC3HAV1, AGO1, DPH5, CTSC, STYX, PGAP2, WTAP, LONP2, SERPINE2, PRPF8, CHAC1, TRIM8, RAB11A, RAP2A, CASP8AP2, HDHD3, DUSP4, EWSR1, BLTP2, LSM14A, ZNF114,
ESD, DHX40, ANAPC7, PMS2, EAF2, CD4, ST3GAL3, HAPSTR1, CHMP7, DDX17, JADE2, NFATC3, AUTS2, TAF1L, TASOR2, ABCF2, DCAF7, LIFR, BPNT2, FBP1, GMPS, SLC41A1, CR2, HERC6, MIER3,
MFHAS1, BUB1, RAB23, C2orf69, PPP1CA, SOD1, HEATR1, ZBTB34, RNF19A, SMOC1, ITPRIP, KLHL25, UBN2, HSPH1, RFWD3, LAMC1, FOXO1, NDUFAF5, DDX28, RRM2, ODC1, GID8, TROAP, SLC25A28, ANKLE2,
MTF1, QKI, COMMD9, TMED2, SBF1, PGK1, LMNB1, BCAR1, TRIM28, HERC1, IRF4, PHF21A, UCP2, ATP5F1B, MAP7D1, NUP62, HDLBP, MLEC, PSMD11, ITPRID2, MAN1A1, EIF2AK2, COPA, MAP3K2, ILF3,
ABI2, WDR74, AKIRIN1, CDK2, RASSF3, RBM14, TNS2, LDHB, GPR161, SKP2, EIF2B2, DAG1, PRPF38A, BID, DIP2B, SLC39A10, GABPB1, MYDGF, KDM5C, QSER1, COPZ1, DAB2IP, NBN, TRAM1, NPLOC4,
CCN2, PGM3, PLA2G3, DCAF12, URGCP, ATG9A, ARID2, LCOR, SAP30, CREBZF, NFKBID, NR3C1, PLAGL2, ADNP, INO80, KSR1, TSC22D4, UBAP2, TMTC3, STMN1, TRAPPC8, SPRED2, RBPJ, RALGAPB, ENAH,
YTHDF1, SON, CACUL1, ATRN, DUSP5, UBA1, SAV1, HACD2, TFRC, CDCA2, GARS1, CLINT1, FBXO11, NINJ1, SLC7A11, PPP1R12B, GAS2L3, NECAP1, MLLT1, RBM27, CIAO2B, ZNF8, DNAJC30, ZNF136, RHOB,
TSC22D3, RRM1, PURB, MAPK1, MRM1, SF1, UBE2W, ABHD6, IQSEC1, XIAP, GTPBP10, UPF2, HROB, RIF1, NDUFS6, KDELR1, ATP1A1, ZC3H4, KLHL21, PSMB5, SESN3, ZNF443, KDM5B, NUFIP2, SP1,
BCL2, ZBTB38, PCYT1A, BAZ2A, SIAH1, MORF4L2, ANKRD10

Targets supported by qCLASH (18):
- ARHGAP32 (Rho GTPase activating protein 32)
- ARL4C (ARF like GTPase 4C)
- ATL3 (atlastin GTPase 3)
- EEIG1 (estrogen-induced osteoclastogenesis regulator 1)
- EGLN1 (egl-9 family hypoxia inducible factor 1)
- ENSG00000288894
- FOXK2 (forkhead box K2)
- ITPKA (inositol-trisphosphate 3-kinase A)
- LAD1 (ladinin 1)
- MT-ATP6 (mitochondrially encoded ATP synthase 6)
- NOL11 (nucleolar protein 11)
- PLP2 (proteolipid protein 2)
- POLR1A (RNA polymerase I subunit A)
- RABL6 (RAB, member RAS oncogene family like 6)
- SELENOS (selenoprotein S)
- SSH2 (slingshot protein phosphatase 2)
- TAF5 (TATA-box binding protein associated factor 5)
- TNS3 (tensin 3)

microRNA: hsa-miR-194-3p
